GO term: metaphase/anaphase transition of mitotic cell cycle
Species: Dictyostelium discoideum
Database: Gene Ontology annotations
Description: The cell cycle process in which a cell progresses from metaphase to anaphase during mitosis, triggered by the activation of the anaphase promoting complex by Cdc20/Sleepy homolog which results in the degradation of Securin.
Identifier: GO:0007091
Synonyms: metaphase/anaphase transition by anaphase-promoting complex-dependent proteasomal ubiquitin-dependent protein catabolic process; mitotic metaphase/anaphase transition
Parent terms: is a mitotic cell cycle phase transition; is a metaphase/anaphase transition of cell cycle
Aspect: biological process
Evidence codes: IBA biological aspect of ancestor

Genes annotated directly (3):
- anapc2 (anaphase promoting complex subunit 2): involved in, IBA
- anapc1 (anaphase promoting complex subunit 1): involved in, IBA
- anapc3 (anaphase promoting complex subunit 3): involved in, IBA
